Organism: Homo sapiens
Source: Harmonizome dataset Allen Brain Atlas Prenatal Human Brain Tissue Gene Expression Profiles
Set type: tissue
Association: gene-tissue associations by differential expression of gene across tissues
Measurement: gene expression by microarray

High expression (1636):
VSTM5, ALOXE3, ZBTB1, OR2H1, MYL3, RNASE2CP, SULT1A3, PDZD11, KLRK1, SERGEF, BBLN, GAREM2, ST6GALNAC6, ZNF713, CBX6, ADGRF2P, CYP2A6, TRIM14, EPHA5-AS1, TAF10, KCNQ4, GOLGA7B, DOK6, WBP1, SPDYE3,
CCDC169, RNF10, ZNF750, IRAK2, CHRM4, CHRNB1, PINLYP, NPHS2, UBE2D4, HAUS2, BAALC, TMEM183A, GPAA1, CNIH2, PARP6, CENPBD2P, NF1, GATAD2A, ABHD17A, FBXW5, GNG4, DYNLT2, TXNL4A, LOC729859, IL17D,
DIAPH1, ABHD8, SBF1, DGCR6L, CDK16, ENHO, UBE2F, HSPBP1, SDS, TMCC2, FASTK, MIEF1, POLR2I, DGKZ, PLK3, FAM149A, GAMT, REG4, AFM, DEF8, ZBTB7A, PLEKHM2, PDXP, GRTP1, NAA60,
ABHD17AP3, LINC02693, B3GAT1, USB1, EVL, GNA11, ABHD17AP4, UBE2MP1, CCNB1IP1, STK11, TMEM8B, ZNF808, SSC4D, SGSM2, UBE2M, CRISP2, MYL6B, FAM86C2P, ATXN1L, RNPC3, VCY, VTI1B, CIDECP1, IDS, SAMD14,
RPS2, LOC100130100, SLC25A23, TADA3, STK25, SPEG, SEMA4G, PARD6A, RPS4Y1, SLC25A6, NADSYN1, GCM1, KLK7, RPGRIP1, ZNF592, LOC340085, OR4A15, RPSAP52, CCL20, MLST8, OR52N4, MPND, POLR3H, SLC35A4, CES2,
RRP1B, SH3KBP1, CATSPER3, SF3A2, FNDC10, CFAP97D1, MYG1, POLR2J2, TRMT2B, MRPS15, PCGF3, UBXN6, BMS1P12, CXCL3, FLJ38576, C14orf132, OR2L2, KCNQ2, MRPS34, DENND2A, MRPS11, LOC100287869, KCNH3, GPR171, DAB1,
KIAA0930, UTP4, KCTD13, CYP51A1, HPS1, B4GALT2, MYH2, CIROZ, SHISA5, EXTL1, ZNF771, MRPS24, STRADB, LRP3, MECR, LOC645195, SSU72, HCG26, NSMF, CHLSN, CATSPER2P1, OR2L3, PMS2P10, CRYGD, FAM177B,
UBE2L3, BOLA3, TXN2, IGKV1D-8, WDR45, WDR13, DCTD, DNPEP, ZBP1, DCAKD, RDH13, GTPBP6, BEAN1, USE1, NENF, ZNF853, HRK, COLEC10, SLC36A3, ZSWIM7, CTBP1, HDAC11, FGD1, BAP1, SHARPIN,
KCNV2, VAMP2, NEURL1B, MCRIP1, ARHGEF4, RPS4Y2, HHIP-AS1, CIDEC, LOC148430, PDPK1, DAP3, DCAF15, NFKBID, CTRB2, MSH4, FOXN3-AS2, MECP2, PPBPP1, TTL, PRELID1P1, SLC13A5, SHANK3, MAP2K2, TBX6, YBX1,
IFNL1, SEMA6B, TAFA3, NDUFB10, MAP4K2, GALT, SF3B4, C1orf122, SSNA1, RPS2P32, CLIC5, NANOS3, ADCY5, SLC27A1, C22orf39, ARL16, CSPG4P2Y, FNDC4, UBXN11, OR9G9, ACSBG2, EPB41L3, SUMO3, PPP1R16A, ZNF213,
FBXL19, PEX16, NABP2, DGCR6, CYP4F11, ACO2, GTF3A, NUBP2, MUC3A, CLDN2, DCDC1, PRSS2, KCTD2, NUDT22, SUPT3H, TMEM219, ATP6V0E2, IMP4, MTLN, RNF31, PPP1R3G, FTH1, CEP15, TFRC, CD19,
MRPL41, RAC3, C11orf71, RPSAP9, FAM3A, FFAR2, RAPGEF3, GFER, ITGB1BP1, LBX1, SLC25A5P1, AP5S1, SNHG32, PRSS50, MYO1H, OTUD5, LYRM4, SLC25A39, JTB, SNRNP25, RIPK3, CDK5R2, EDEM1, NEU2, EPN2,
ADIPOQ, C16orf95, TRAPPC3L, SNHG14, PDXDC2P, C1orf220, PIN1, MMP28, FAM153A, GDF11, CISD3, ZBTB47, KRTAP5-4, PPP1R3C, TLCD1, WDR37, ARHGEF7, POTEJ, LHFPL4, TMEM126A, LOC346329, SARM1, CCDC177, PSMB10, POMZP3,
DENND4B, KIF3B, ERP27, LINC02897, INCA1, TMEM174, TDRD3, CLEC2L, PALD1, PRR7, CSNK2A2, YDJC, H4C16, ATOX1, LRRC15, LIN7A, LEFTY2, ZBTB4, SPO11, NTAN1, DTNB, LRRC28, PIP, HDAC5, BABAM1,
TBC1D10A, SEC14L5, CD34, CDK18, MAFG, PGAP2, ZNF731P, MUC16, HIGD2A, ZNF696, TPGS1, FTHL17, TTC39B, SPOUT1, WDR83, RAB26, ARHGAP23, TACR2, TBC1D5, ITPR3, RAB43, CMTM4, SRARP, SAA4, VLDLR-AS1,
LOC100294033, TLE5, TFR2, PIANP, ADGRG1, IFRD2, NDUFAF3, BAG1, CRYBA4, GUK1, PEDS1-UBE2V1, SLC22A11, CLEC4M, SHC3, BCR, OR52L1, CLPP, LINC01590, INPP5J, ST3GAL3, NEURL1, TYSND1, USF3, CAPN10, CASTOR1,
GRHPR, PCDHGA5, ETHE1, SEMA6D, IGSF11, XRCC2, CAPN11, NPIPA5, ZNF772, RGCC, LTBR, VPREB3, RAB11FIP3, CCNY, IDO2, VPS26B, ALDOA, LACTBL1, PIN1P1, GRK6, TSPAN4, MFGE8, FBRS, ST20-AS1, PLCXD1,
TATDN2, TSPAN18, RBPMS, FHL1, SCNM1, LSM10, DBF4B, LARP1, PSPH, VILL, TRAF7, MAP2K5, ZBTB44, PPP2R5C, SLC25A5, SULT1A4, RNF157, SPACA6, OAZ2, GRPR, TSACC, TMEM230, GRIK5, SH3BP4, PPL,
DUSP15, LTAP1, PMS2P5, PTRHD1, BRD3OS, KIAA1191, CRTC1, TMA7, PYY2, SLC4A3, ICAM5, DCAF12L2, LOC100288570, MSRA, NRN1L, DUSP8, SMARCD3, PSD, RBBP9, MUS81, SELENOW, NDUFA3, ZMIZ2, TM4SF18, COX6A1,
PLLP, SLC2A4RG, CACNA1A, PCNX2, CZIB, FBXL18, SNPH, EPHB4, PMPCB, ZC4H2, FLJ32742, OR2F1, KCTD7, OR10K2, S100P, DCAF11, MKKS, ELOB, CHRNA10, SPATA42, SF3B5, RPS6KB2, EBPL, NCS1, BUD31,
C1orf50, CSAG1, PSORS1C2, PDXK, ZNF132, LOC256374, UPK2, ITGA5, LINC00310, KTN1-AS1, MASP1, KSR2, TONSL, OR6K2, GATD1, IGF2BP2, LOC729680, ATP5F1D, SLC27A5, RAPSN, GET3, UCN3, SNX15, COPS9, KRTAP5-7,
SLC25A42, INKA2, GJC2, CAMK1D, NLRP4, GH2, SMIM11, SURF1, PRR5, MEFV, UFC1, ALDH16A1, NTPCR, SI, ST3GAL2, THOC6, LMOD1, MCRIP2, CXCL14, RASL10B, FAM181B, RNF126, AIFM3, RBCK1, HRAS,
CHST7, SYDE1, DGCR5, SNTA1, MBD3, ADAMTS13, NKX2-8, ABHD1, ZNF790, GRK2, HES4, PCDHB1, RAP1GAP2, GSN, HDDC3, DNAJC28, PLA2G15, R3HDM4, GP1BB, CROCCP2, ASB16, MAPK10, LIN37, RHOG, ETV4,
CA5BP1, IFT22, GFUS, OR8H3, TANGO2, GMPR2, ENO3, STAP2, SLCO1B1, LOC100128288, CST3, STRC, EXOSC1, FAM223A, NPIPB8, CSN1S2AP, SLFN12L, FAM209B, OR51Q1, KRTAP5-1, PKN1, NXPE2, TMPRSS9, KRTAP10-10, PADI4,
IYD, ADA, ADAMTS2, CYB5R3, CAPN13, GAB2, RGMA, EEF1A1P12, EIF3F, IRS2, FAM215A, CPLX2, REXO1, PKIG, NPIPB5, ACOT8, ZKSCAN4, ALPG, NDUFA11, STARD10, KLK5, PITPNA, HAPLN3, LOC100130264, RANBP3L,
IDH3G, WTIP, MGA, CEND1, CNR2, CST5, IRAG1-AS1, TRPT1, SHE, TMEM184B, RTL3, C8G, SCARF1, WDR24, CDIPTOSP, LOC100049716, ITPKA, PACS2, MMS19, C11orf40, TEX56P, RRP7A, IFI35, KCNIP2, FTCDNL1,
LHPP, STX17, POMK, LYPD6B, SYPL2, AMPH, ZNHIT1, FBXW10B, PPFIA4, OR2V2, PRX, SSX9P, PPP2R3C, SOX30, ZNF641, RAB20, NDUFAF8, NLRP14, THBD, CYP46A1, NAXE, MARK4, HLA-DPB1, PI4K2A, FBXO41,
SLC9A2, AKAIN1, PLAAT5, RFX4, ASPNAT, CHP1, NOL12, SH3RF3, GAB4, POPDC3, FGF13, LOC283683, MUC4, KLHDC3, POLR2G, PROKR2, ADAMTSL1, CRYBB2P1, KCNJ10, TP53TG1, NRIP3, ASB15, TAAR6, MRGPRE, GANC,
RPSAP15, PPP1R12C, COX6B1, CISH, PYGM, SEPTIN7P9, LINC00339, PKNOX2, TESK1, CYP4Z2P, CCDC106, COX6A2, EML6, PEBP4, NPW, SLC25A1, GCKR, USF2, HECTD4, PLA2G4E, DUSP22, CMC4, AVPR2, TMEM119, MGAT5,
TMEM120B, RRP7BP, LINC00261, SHC2, DORIP1, TSPYL5, TMCO4, FADS2, PRB1, TK2, HSF1, MAP1A, FITM1, WRN, LRRC37A17P, MTERF4, CC2D2B, PITPNM1, WSB2, WDR44, WDR4, TAB3, KCNG2, MAST3, PHF1,
MCMDC2, LAIR2, MCF2L2, PAXX, HS1BP3, CRACDL, TAFA5, NIBAN2, CYP11B2, BRI3, STAG3L4, RRP36, SFXN5, GABARAP, ACBD4, LOC645166, LYPD3, PPP1R11, SUPT4H1, TJAP1, ZFR2, C12orf71, MT1A, BAG6, TRIM29,
GPLD1, HTR3C, SMIM14, TTC3, NPIPA3, SSR4, EIF3G, NMRK1, ANO9, PEAR1, FOXB2, MAP3K9, PTMS, PSMB11, KCNIP3, LHX3, POLR1D, PSME3IP1, CIMIP7, ITIH1, S100A16, KCNJ8, SLC50A1, PRR13, LRTOMT,
GFRA1, ADGRF3, SCTR, PRMT7, GPR183, LPAR3, JPH3, LOC644172, DEFB104A, TUBG2, TCF7, COMMD5, CCDC85B, CASKIN1, SLC25A41, TMCO6, CDH5, TLE2, CELF3, TMEM229B, LINC00052, OVOS1P, PRPF40B, CSAG4, ZC3H7B,
NACC1, CTAG2, SLC4A2, MGMT, MARCHF2, EEF2, PCDHGB2, CD9, STK16, PAQR5, PGM1, GPR15, SLC5A4, AP2B1, LYPD5, RNF7, ACTL7A, OR2T6, NUP210L, CA4, CLINT1, EEF1G, INAFM1, LINC00632, NUTF2,
AKR1A1, AHCY, MUC6, CEACAM20, SRA1, TRIM55, RANGRF, MLXIPL, HMX3, SSBP4, LYNX1, TPCN1, CRYBB2, DHDDS, HUNK, OR1L4, TMEM86B, LBX2, CRYGA, NUMBL, CCDC87, CDPF1, FBXL9P, KCNMB1, SPNS3,
PPP6R2, BAD, LOC407835, WIPF1, TMC7, ALDH2, R3HDM2, C2orf76, OR13H1, GASK1A, PPP1R16B, PRB4, ALAD, RHPN1, SLC34A3, MYOG, OR13C4, SP9, KCTD15, ZNF579, CCNJL, APOE, MARK2, METTL6, BMP8B,
RHBDL1, LENEP, ARMC12, ADCY4, AEN, PTGFRN, PFDN1, NDRG2, NKX2-5, NPRL3, THAP4, SH2D7, LIMS1, MAP3K10, NPM3, FBXL15, HGD, OR2W5, LINC02914, ATP1B1, UQCRHP2, TAS2R31, GKN2, ASCC3, PIERCE2,
MRPL36, LOH12CR2, WFDC10B, CYB5R2, GRK4, NKX2-3, NDUFS8, PDE4C, FTH1P14, KRTAP4-8, TMEM175, PPP2R5A, TBC1D10C, AJM1, EIF1P3, HUS1, SRD5A2, PPP4R4, ZNF862, ZNF707, TINAG, ALKBH5, LINC01233, P2RX3, ZNF577,
IQSEC3P3, RAB11FIP5, GBP1, WFIKKN1, RBM44, MBLAC1, UNC93B5, FARP1, OR10G2, VWA7, DCTN5, ECSIT, FAM107A, DLGAP1, ZNRD2, XAF1, TTR, BNC1, TSPOAP1, SLC35B1, CT47A11, NRTN, C1QTNF4, DNAH1, BBOF1,
SNX3, EFHD2, NECAB3, CCNH, AKAP19, OR10H5, CD3E, KRTAP4-3, COXFA4L2, SPINT3, C10orf55, SNHG29, GPSM3, CA8, CIMIP6, RECQL4, HYKK, CTRC, TXLNA, AMELY, SLC13A1, ASTN1, FCGR3B, CFAP107, KRTAP4-1,
MNX1-AS1, LOC393078, GNG10, KRABD3, HTR3A, FRMPD3, TLCD3B, MBTPS2, PARD6G-AS1, SKI, MSRB1, ULK2, GGT2P, TMEM141, DBX1, S100A7, MYEF2, LINC00473, OR5L2, SPACA3, CCDC85C, RAB35, STK36, SLC6A11, OR4D9,
PPARG, TBC1D13, MRTO4, SLC25A48, SLC25A47, GNPTG, HEY1, EIF3IP1, CALHM6, POLR2E, UGGT1, OR2M7, VSIG8, PSKH1, A4GALT, SCAMP1-AS1, NLRP9, TTLL11, MT1H, BECN1, FXN, OR2T12, NMB, LIMK1, NBEAL2,
FAM53C, OR4D11, CIB2, DOCK1, APOBEC3H, IFNAR2, C8orf74, MOS, SRP14P1, CXCL2, CD4, BCAM, AKR1C6P, RPL7A, MDH1B, GNA14, TOP3B, FDX2, ITPRIP, PLAC4, CD82, RHBDF1, UBA7, GTPBP3, KRTAP15-1,
PCDHGC5, ZNF687, AR, ERICH6, LOC390282, KLK11, DLGAP3, RAB39A, ZDHHC4, MORC1, MLF1, LYN, MCUR1, VPS9D1, NFATC4, LOC100289060, VDR, FAM194C, ERGIC3, YBX3, VSTM1, PABPC3, EBF4, ZNF157, INPP4A,
GSTT1, ANKDD1A, PADI2, PGCKA1, RPP38-DT, EIF3I, WWOX, CHRNA4, ZNRF4, GBA3, IL9R, SLC35D1, INSYN1, SLC1A2, SMTN, EIF5AL1, OR7E91P, CA1, CYSLTR2, NFU1, C6orf132, VCF2, SLC14A2, SYCE3, PMS2P1,
OR5AP2, PLA2G2A, RCOR1, MGC2889, MLNR, TTC31, KLHL3, AKIP1, FTL, FADS6, TRPM4, PRSS3, SUPT20HL1, IL17REL, EMC9, CHDH, CYP11B1, CSDC2, PEX19, DACT3, DBX2, MIGA2, STYXL1, CCDC144NL, SLC38A11,
NDUFV3, SLC12A3, CALM3, PRSS1, SLC25A26, DTX2P1-UPK3BP1-PMS2P11, SOX17, KATNB1, PNPLA7, MUC21, LOC254028, LOC642852, DEAF1, RIC1, NPHP4, EREG, C2orf72, EVI5L, ZNF219, PGAP6, ZSCAN5B, AGT, FAM47A, GREM1, CATSPERZ,
CATSPERD, CFAP73, FAM228B, PCCA, CDK11A, GNAZ, KIF3C, UGT2B11, WDR87, H1-7, NICOL1, C3orf36, NLRP5, POLRMT, DFFA, CCDC86, TTYH3, FAM120C, SCARF2, MPRIP, DGAT1, CHIA, SMCR5, ALPP, SAMD1,
TCTA, LOC388955, BBS5, ELOF1, STX17-AS1, RNASEH1, POLR2J, METTL8, HAPLN2, CILP2, AOC1, WAC-AS1, PRAP1, LINC00937, PP14571, KRTAP10-7, SYNGR2, LAMA4, KAAG1, GSTCD, PXMP4, C1QL4, NDUFA13, B4GALNT4, AGAP2,
EIF3C, SMIM19, TRADD, MSRB3, CYTL1, PURG, UBE2D2, MPV17L2, ABHD14B, SLC6A10PB, LOC100129455, ORMDL3, ADORA2A, KIF12, HECTD3, YKT6, NELFB, MAGEA12, SERPINF2, ARL3, DRD5, S100A10, ACSL5, STK35, NPBWR2,
SNX8, DIO2, LINC01003, LOC126170, RITA1, CCRL2, LRRC26, SH3PXD2B, MATK, GJA9, LZTS3, NT5C3B, PHETA2, HIRA, INAVA, C8orf58, PPP3CA-DT, PDE6G, DNAJC25-GNG10, SHANK2-AS3, LRRC41, TRIM64B, MMD2, TBXT, LOC401805,
GINM1, ZNF575, ADRA2C, MTND4P12, UBFD1, SPN, MCF2L, LOC646050, MIR9-1HG, COBL, FKBP1B, ATP5ME, MTSS2, FAM229B, ATP5MF, OPRD1, S1PR4, SLC22A4, DESI1, ANKRD53, LSM4, HSD11B1L, TMEM89, BICD1, SND1,
CFAP210, DVL1, LY6G6F, DDT, FIS1, NRSN2, IL17RA, COL26A1, ORM1, ABCC11, VEGFB, APOL6, IGBP1, PCBD1, CPA5, BMP7, POLM, ADHFE1, SERHL2, TSTD1, DYTN, TNXB, ZFTA, BTBD6, BLOC1S1,
SLX9, COX5A, ERP29, RNASE2, VXN, WNT2, MIEN1, TMEM204, TBX5, RHBDD3, FNIP1, HELZ2, XPNPEP1, MXD4, ATP1B2, DALRD3, FAM138F, OR8B2, RPS10P7, KRTAP10-1, OR4K1, HHIP, DLX4, DBNDD2, RPL3P2,
SCLY, GTF2H5, CDC42BPA, AAK1, EEIG1, ZNF542P, SLC24A4, TTTY15, TSLIG3C, ITIH6, OASL, RP9P, C19orf38, ARHGEF25, MRC2, TSC22D4, C10orf53, CARMN, TP53TG5, SLC66A1, N4BP3, TMEM114, CHCHD5, ITGB7, FAM151B,
JAK3, CACNB3, CHST5, LOC113230, LINC00319, LOC154761, DENR, RPL28, DDX54, PRSS3P2, APOL3, RPL4, WNK4, SLC12A9, FAM25A, CACNA1I, PPDPFL, CKMT2, KLF15, ZBTB7C-AS2, FKBP11, NOTUM, HAPLN1, DPH2, PABPC4,
RAB40AL, CA7, FOXR1, FAHD2B, HOPX, SRMS, MFRP, SUMF2, NOX1, RNFT2, SLC6A10P, DLX3, SIPA1, TRIM16L, CCR10, GPS2, APTX, LOC729839, PPP1CA, CCDC3, SCMH1, SCN5A, ITGAX, ERG, MZT2B,
MORN2, MLLT6, LDHAL6A, TNFSF12, CHMP3, AOC3, TRIM64EP, OCEL1, NOL4L, GNB2, SH3BGRL3, SH3TC1, MRPL37, CSPG5, ACE2, RAB3D, YJEFN3, SLC52A1, TMEM273, SYTL3, ADGRE3, PSMB5, GPR50, LY6G5C, ATP4B,
POLR2L, FOXR2, ZNF843, TYK2, PAPSS2, GRHL1, WDR31, PRSS55, PAQR6, MRRF, USHBP1, ITGAE, GPR45, NRARP, SGSM3, XTBD1, FLJ16124, SERPINA4, LCA5L, GNG7, PHF7, ZBTB8B, MYBBP1A, AGK, MSLN,
GSTM1, EFHD1, USP43, MCRS1, DTD1, ZCRB1, SMIM8, RPLP0P2, C6orf62, SLC3A2, ERVV-1, TMEM170A, WWTR1-AS1, SPATA32, KRTAP4-11, KRT81, EIF4E3, HAX1, GPR37L1, PRELID2, PSMA1, LINC01548, SPATA17, ARPC5L, LRIT2,
BTBD9, PPIB, C1orf21, LRRC52, ALDOC, NFKB1, NECTIN2, SNRPD2P1, ANKRD65, RPS6, TUFM, PLPP2, OR4C15, SRM, VWA3A, SEC16B, CARD14, DEFB119, SOHLH2, OR2AE1, GLIPR2, LOC100130815, CUL9, GLP2R, CTXN1,
PRICKLE4, SULT1A2, KRTAP2-1, PRSS57, HJV, MAMSTR, WDR38, DNAJC15, FAAP20, ATAD3C, CHCHD10, SPACDR, REEP6, IL18R1, NDUFB11, TOMM5, VAV3, ABCG8, LIX1L, AP2S1, PIGW, MGAT4B, SLC25A27, APLN, NT5DC2,
CLVS1, PAX4, NKIRAS2, AVP, SPNS2, MIR646HG, TRIM16, CLMB, LINC02716, FAM120A2P, SMIM10L2A, NIT1, ATP5F1EP2, UROS, PLA2G5, MRPS25, LMF1, ST6GALNAC1, ZNF621, RASGEF1A, TCAF2, FCSK, RCAN1, WIF1, SNAPC2,
CALCRL, DHX33, SCN4B, CFP, IL7R, LOC389607, MYO7A, XPNPEP3, LOC155060, PCSK1N, CD79A, MZF1, POFUT1, SLC5A1, SLC17A3, CHRM5, NPDC1, CETN4P, CCDC74B, RHOJ, NCAPH2, BICRA, CDC42BPB, MECOM, CSAG3,
TBC1D12, ZNF880, KRTAP19-8, OPHN1, HCRT, POU5F2, LYPD6, ADGRG2, KRT27, SLC6A9, MGLL, LATS2, ZNF787, ECPAS, FUT8-AS1, HCCAT5, ASPG, C3orf70, MRPL40, RXRG, ARV1, OR5B21, CCDC102A, TMEM134, RBBP5,
RACK1, POLR2J4, HIVEP3, EIF3LP3, HOXC11, PRTN3, TRNP1, ACAD10, SELENOM, KDM5D, DTD2

Gene list: stratum radiatum of caudal CA1
